# regulation of Fc receptor mediated stimulatory signaling pathway

Organism: Bos taurus
Source: Gene Ontology annotations
Aspect: biological process
Evidence codes: IBA biological aspect of ancestor

Any process that modulates the rate, frequency or extent of the Fc receptor mediated stimulatory signaling pathway..

Genes annotated directly (1):
- CSK (C-terminal Src kinase): involved in, IBA

Further genes annotated to more specific terms (3):
- APPL2 (adaptor protein, phosphotyrosine interacting with PH domain and leucine zipper 2)
- CD226 (CD226 molecule)
- PTPRC (protein tyrosine phosphatase receptor type C)

Identifier: GO:0060368
Synonyms: regulation of Fc receptor mediated stimulatory signalling pathway
Parent terms: is a regulation of signal transduction; is a regulation of immune response
Regulates: regulates Fc receptor mediated stimulatory signaling pathway
Child terms with annotated genes: positive regulation of Fc receptor mediated stimulatory signaling pathway (3)
